Gene list: PMC4496176-oncotarget-06-8687-s003.xls-breast Down-Regulated-04115 P53 Signaling Pathway 34
Species: Homo sapiens
Database: Enrichr library Rummagene signatures
Study: PMC4496176
Set type: gene sets mined from supplementary tables of open-access papers
Resource: https://rummagene.com/

Labelled down (20):
AIRE, JUN, FOXO3, PBX1, PEBP1, NF1, POU5F1B, FOXD1, PAX5, SOX5, STAT6, DDIT3, SP1, TTF1, STAT3, PAX8, GATA1, PLXNA2, USF2, POU5F1
